cervical dorsal root ganglion BRN3A neuron, peripheral nervous system
Homo sapiens, Human Reference Atlas ASCT+B tables

Located in: Cervical dorsal root ganglion
Organ: peripheral nervous system
References: Rostock (2018) https://doi.org/10.1016/j.neuroscience.2017.11.047; https://doi.org/10.1016/j.neuroscience.2017.11.047; Schonemann (2012) https://doi.org/10.1210/en.2011-1545; https://doi.org/10.1210/en.2011-1545; Haberberger (2019) https://doi.org/10.3389/fncel.2019.00271

Protein markers (1):
POU4F1
